Organism: Homo sapiens
Source: Harmonizome dataset TISSUES Text-mining Tissue Protein Expression Evidence Scores
Set type: tissue
Association: protein-tissue associations from automated text-mining of biomedical literature
Measurement: association by text-mining

Genes (1645):
ALB, SOD2, DSPP, INS, CAT, ALPL, ALPP, ALPG, CYP3A4, MGAM, GUSB, PFN4, GPX1, GPX5, GPX4, GOT1, MYB, GOT2, TARBP2, PFN2, CD4, PFN1, MANBA, AFP, GSTA1,
GSTA4, GSTA2, GSTA3, BRIX1, PLAT, TNF, PPIG, CASP3, MMP9, CRP, FN1, PTGS2, TAC1, KLK15, PPAN, IL1B, MACF1, ACE, GSR, TGFB1, CALCA, BOLL, CD68, PCNA, GGT1,
TYR, ACO1, ACP3, ICAM1, PCK2, UCHL3, EDA, CTSC, PCK1, CSN1S1, NES, F2, IL6, LOX, GFAP, MMP2, AKT1, FTL, DECR1, BAX, APOE, FTH1, TP53, GJB6, TF,
GCG, CD34, VCAM1, RAPGEF1, ACSL1, ABCB1, APP, NPY, APOB, GLB1, DET1, TRPC4AP, HMOX1, ACHE, CYP1A1, MBP, CCL2, KRT7, JUN, MMD, RICTOR, SST, IGF1, MPO, GSTM1,
ENO2, CD79A, BGLAP, NPS, BCHE, CCND1, LEP, CYP1A2, CCK, RPS16, GGT2P, THEM4, PPY, HFE, SPP1, SYP, PYGL, AQP4, PYGM, KNG1, AIF1, PYGB, COG2, PPARG, TNC,
G6PD, TSPO, SLCO2B1, DNAH8, HBA2, ITM2B, FOS, PKM, CD44, RDH11, CYP2C9, DNTT, SCP2, NGF, ESR1, MOG, CASP9, IBSP, TIMP1, PNLIP, HBA1, F8, ARAF, MDH1, CYP2B6,
CYP2E1, PKLR, MCAM, TH, GLA, AGPS, SPARC, GSTP1, GAPDH, LYZ, SMPD1, NOS3, IDH2, ITGAM, BMP2, PON1, BCL2L11, GGPS1, VEGFA, GLUL, SMUG1, GAST, CLMP, FGF2, PRODH,
MATK, CCM2, MDH2, CPA2, REN, TFRC, GSTT4, GSTT1, PARP1, LGALS1, NFKBIA, AMELY, MMP1, GAL, MEPE, LSM4, ERBB2, RBBP9, AMELX, LAP3, TLR4, CBS, NDUFAB1, COLQ, PRSS1,
OR10A4, G6PC1, OCLN, NOS2, CXCL12, RBFOX3, TAS2R38, CXCL10, IL1A, IFNB1, PTH, THY1, DPP4, CYP2D7, UGT1A1, UGT1A9, MTR, RUNX2, CASP8, CDKN1A, CX3CR1, CD163, CYP2D6, TTR, HLA-B,
APOA1, CXCL8, UGT1A10, BDNF, KRT19, HK1, MMP20, SPINK1, VIP, KIR2DL3, ME1, ANXA5, UGT1A8, UGT1A5, PTPRC, AHR, HAMP, UGT1A4, NOCT, OMD, MMP7, DLK1, PSEN1, GML, TRIM37,
SELE, PRRC2A, NCAM1, VPS8, MORN3, TAS2R39, UGT1A7, MLX, FASN, MTHFR, PPA1, GDNF, CCL3, GALP, ITGA2, CLDN5, EDN1, TLR2, VWF, NSUN2, EPGN, TRPV1, CP, CXCR3, MMP3,
CHGA, HRAS, KIR2DL1, DCX, PLG, FGD1, DCN, PTGDS, PON2, PFKM, HPR, HMGCR, MAPK8, TJP1, NT5E, ODC1, IL2, SP7, SELP, ATE1, SRA1, ME2, FASLG, CTSB, IDH1,
EGFR, BCL2L1, PROM1, ITGA4, BMP7, CHMP2A, TAS2R5, LDLR, P2RX3, CXCL2, TRDN, ME3, NQO1, PAPSS1, CAND2, ETFA, DMP1, ACO2, HSPA4, ADH1B, ALLC, SRMS, HP, FGF1, HNF4A,
DDB1, KRAS, KRT222, UGT1A6, TAS2R4, CST3, BLOC1S6, SLK, SULT1A1, STX8, CXCL9, FUS, CDH1, HEXA, MMP12, MTOR, PDPN, CELA3B, KLK3, VCAN, SORD, HPGDS, CCR5, PGR, KRIT1,
CCR2, CHRM3, CDKN2A, COMT, RNASEH2A, CYB5A, MPIG6B, TIMP2, NMRK2, NFE2L2, ALOX5, LY75, DPEP1, CXCL1, NRAS, GCK, BGN, CRYZ, SIRT1, PRF1, OLIG2, UGP2, URI1, PPP1R12A, MIOX,
CARD17P, SLC6A12, GFER, PLAU, GLDC, LTF, F3, ATP12A, SREBF1, BIRC5, ATP4A, TP63, TEF, POMC, UGT1A3, VAT1, CYP7A1, CCNB1, MCM8, SIRT3, ROS1, SRM, SFTPD, SPTA1, SLC6A13,
VIT, SLC6A16, SLC40A1, GHRL, IGFBP3, DBH, PDSS1, STAB2, NME2P1, CD86, EDNRA, COL1A2, IQUB, S100A9, CELA1, PLA2G1B, MGAT4C, CD5, PGA3, PGA4, COL1A1, CGA, CCL21, B2M, IL10,
STAT3, PPME1, ZHX2, SCX, SLC35A2, GRP, NGFR, KRT8, TAS2R19, OGG1, CDK4, NUTM1, S100B, TOMM5, CX3CL1, SLC12A3, ESAM, HSD11B2, SLC25A1, IL4, PPT1, SLC6A9, B3GAT1, ABCG2, SLC16A8,
MMP14, SLC2A1, ZNF135, REG1A, MYD88, ZFTRAF1, MRC1, IRF6, SLC6A5, CPB1, LPA, MET, HARS2, POLI, FGF7, ACSM2A, MMP8, TG, TBC1D19, CCL4, ADH4, PIGG, KDR, FBP1, LCAT,
PSMD14, WAC, SCD, FLAD1, KMT2A, MMP13, CLU, KEAP1, IL1R1, MUC1, AR, CYP2C19, MIB1, SLC25A16, KRT18, SIRT4, SETD2, PNP, THBD, NOTCH1, RPL32, MS4A2, HAO2, HAO1, MBTPS1,
SLC6A18, SERPINE1, WDFY2, NUDT3, SKAP2, FLT1, CTSD, SRY, TUB, AGK, GZMB, LCN2, ALDH18A1, MN1, CTRC, SCARB1, CCN2, TXN, SLC36A4, MGP, NDUFAF6, CCR7, SCGB1A1, GPANK1, SLCO1B1,
LAMB2, YJU2B, CRX, MADCAM1, GJA1, PRTN3, CPA6, AAK1, ZNF224, MAPK3, SLC45A2, CS, SULT1A3, SCN10A, PPIC, CCL5, SELL, CDK2, PGF, PRKCSH, PATE1, FOXL2, UTP23, CYP1B1, NOTCH3,
AKR1B1, PGD, SLITRK1, SFTPC, SLC6A17, MON1A, HLA-DMA, FSCN1, CALM1, FRY, APAF1, AFF2, ALDOB, GSTM2, PRNP, PYY, INVS, NF1, HMGB1, HLCS, CYP2A6, NID1, SIRT5, FRK, RPL18,
CALM2, BACE1, CALCOCO2, FDPS, TIGD3, PDGFB, GCFC2, PSMB1, TADA3, PER3, SIRT7, ELANE, HLA-E, GSS, PRAMEF12, MTRR, SLC6A20, CALM3, SOCS2, TAT, TAP1, CPT1A, FOXP3, GREM2, PER1,
LRBA, AMD1, ABCA3, GNAS, PTGS1, SERPINC1, ABCG5, PER2, BMP4, SEPTIN4, CDK6, PGRMC1, MAPK14, MED28, IFNA1, CXCL13, CXCR2, CSF2, NOVA2, IL2RA, LGALS3, NOTCH4, PIK3C2A, CLDN1, GPC3,
GPT, CAGE1, PDCD10, TGFBR2, ALDH2, CLDN7, STK10, CAV1, MKI67, RHO, NKX2-1, GLYATL1, HLA-C, AMT, PPARA, ASRGL1, XIAP, EEF1A1, INF2, C5AR1, PRSS3, INCA1, AGER, SDF2, HIF1A,
CD40, DHX9, PPP1R17, SGPL1, ALK, CFH, NARS1, CDIPT, SERPINA1, CCL20, SIRT2, EIF2AK3, CD22, SMAD2, ACTG1, ABCC3, NOG, AOC3, GPT2, NDUFS4, NTS, REG1B, DAND5, MB, ARSH,
CLDN3, OPN1LW, OPN1MW2, SRC, TAS2R7, TRIM47, ADA, HACL2, GPI, KRI1, FLNC, CAPSL, IAH1, GPR108, EEF1A1P6, YME1L1, IVL, RNASE3, FRG2B, NRP1, XYLB, TNFRSF1A, DGAT1, FBLN2, OPN1MW,
MRPS7, AQP1, PIGY, HSPD1, EPHX1, ITGAL, GIN1, DLL1, SIRT6, CHIA, TOP1, HPX, TNFRSF11B, BRCA2, HMGA1, ABCC1, MME, BRCA1, F11R, ACAP3, MLANA, OR4F29, ELN, IL1RN, ACTB,
TRPM3, NAA10, TNFRSF11A, RGMB, MAP9, BCAN, ERCC5, MUC5B, GGH, NCAN, SETD1A, LALBA, USP9X, MAPT, HAS1, LSR, SLC6A14, AXIN2, FANCD2, FAT2, SLC6A7, TOX, ANAPC4, SEBOX, ITGAD,
IL17A, REG3A, COASY, AFG2A, NANOG, CR1, MITF, GPD1, LPL, CA9, SLC6A6, GABRB1, KRT5, CA8, CXCL11, ERF, TTC1, SHKBP1, ADH1A, SYK, KHDRBS3, NRL, KRT20, MAP2, POR,
TFR2, MAOA, SOX9, BCL2, ASGR2, DDX21, ABAT, CLPS, XPC, AOX1, MRM1, TAF13, BSG, METTL13, ARPP21, DAG1, CD40LG, PTPRZ1, NAA15, TRIAP1, IGF2, MAX, SLC36A3, BCS1L, SLCO1B3,
LYVE1, DMRTA1, ASGR1, HJV, ARHGDIA, PTGES, RAG2, RPS6KB1, PDYN, ABRA, TCHH, GH1, MAPK13, KCTD5, AURKAIP1, OLR1, DLX3, SERPINB6, LPP, HRH1, COPS8, CD19, PGK1, BCKDHA, CD36,
TAS2R3, OR10K1, F5, CST4, SHH, SULT1A4, SCARB2, SAG, STAT1, SLC5A9, GDF11, MIS18BP1, PPA2, ETF1, FLVCR2, PCLAF, GET4, LCT, HGS, IL13, SFTPB, MMP25, PI3, CREB1, TSKU,
F12, TMEM190, NUBPL, IDO1, CD99, ESR2, RSPO1, XDH, EBF1, SLAMF9, ACOT7, SMCP, DPCD, SEMA6C, CA2, TSC2, FGFR2, IDE, MATN4, MAB21L1, CYP3A5, CDC26, PRDM11, GJB1, SHF,
KIN, FSCN2, PROX1, PAOX, F7, RRAGB, MNX1, CD69, ZRANB2, GRB2, XRCC1, OR10J5, CDH2, SPIC, HAND2, SLC6A15, ADCYAP1, CD80, CHRDL2, APLF, NUTF2, OR3A2, HMGA2, CCL19, TRPA1,
TACR1, ZFYVE19, STX2, RAC3, LTBP1, ALDOC, TIPARP, RB1, HAND1, AMY2A, RPS3, RAC1, CYP4V2, FECH, SLC22A11, FBLL1, IARS1, ACP7, GNRH1, CASR, TNFSF10, CYCS, RNASE10, HAPLN2, CDC25C,
SGTB, FABP3, DDIT3, SLC50A1, IRS1, ATP6AP1, ATP7A, DYNC1I2, PRL, RETN, PMPCB, GRWD1, ATP13A3, SPSB1, ANXA3, MARF1, IFNG, THEM5, TMEM131, TMPRSS15, GJB2, PNMA1, PGM1, GLS, PTEN,
CLEC3A, ITGAE, LGALS4, F9, NAT2, TRAC, DACH1, CCL11, LST1, TRH, GLS2, FDFT1, TIA1, AVP, TREML4, EXT1, ERCC2, PVALB, CMA1, ANXA1, ITGB1BP1, TUFT1, COL18A1, SIRPA, KRT14,
FUT4, ADH5, TNFAIP2, PTH1R, IFNA2, HLX, ODAD2, EIF3M, C3orf18, TNKS2, FOXM1, CCL17, SMAD7, BCR, PLD5, CHAT, PRLR, HSP90AA1, CALB1, IREB2, PODN, SLC6A11, CMAS, LIF, FES,
SLC16A7, FBRS, ENPP2, SHBG, LTA, CXCR4, AQP9, MYLK, UBAC1, CD59, KLHL27, CD47, NPEPPS, WDR20, FSCN3, CNOT2, MLN, CLEC2B, SLC22A8, PDC, SUOX, CTSS, PCSK7, NKIRAS1, U2SURP,
IL4I1, ANPEP, CLEC10A, ICAM2, ABT1, ANAPC13, SMAD4, HCCS, LDHA, PSMG4, HDAC9, CXCL16, SERPINB1, IAPP, CILK1, XPA, CDH5, MED25, PRR7, ENDOG, GLE1, PAX6, INTS11, LCK, FBL,
NTF3, UBA52, FAM131C, TNFRSF12A, CFTR, CTSA, INSR, PGAM2, TPT1, FHOD1, REEP5, SAA1, TMEM11, C1QL3, ENPEP, RFXANK, MYH7, MIR21, CPN1, AMBN, NOTCH2, CEL, SSH3, HYKK, TGFB3,
LEPR, P4HTM, CALB2, ABCA1, VCL, CCL13, PPP6R1, PLS1, CCKAR, ALDOA, MAPK6, UQCR10, DIABLO, PPCS, OR10T2, TEAD2, GFI1, CYP2C8, GRAP, CNTN2, HEBP1, P2RX2, SLC6A8, GALK1, ANKRD22,
ENG, CA1, CLDN22, DHPS, WEE1, OPA3, KLK4, HGF, STPG1, CYLD, SLCO4A1, GULP1, VSIR, GLI1, CSNK2B, SMAD3, PGAM1, MUC2, PLD4, GBA1, PDILT, CALR3, DPY30, SLC25A31, BDH2,
CLGN, BAIAP2, GCM2, TRAK2, BASP1, NANOS3, ERG, DPP9, SGSM3, RUNX1T1, DPP8, RPL23, H2AC14, H2AC7, H2AC12, H2AJ, MACROH2A2, H2AC17, MCAT, KLHL2, RAB25, PKDCC, TCN2, GSAP, DDX6,
PAICS, SLC7A11, SLC37A1, RGL2, GANC, MAT1A, NSMCE2, HVCN1, TMPRSS11D, DEFB1, ADH6, RPL35, FXYD5, H2AB1, H2AB2, H2AZ2, SPAM1, H2AC11, H2AC8, H2AC4, MACROH2A1, SDCBP, SYNPO, ABI3, MTBP,
NCKAP1, CLEC2A, PHB2, CA10, RAB28, KRTAP1-3, KRTAP1-1, BBOX1, ACE2, PABPC1, NRTN, CTBP2, CHPT1, LSS, PDHX, LPCAT1, MBOAT2, ARTN, PIKFYVE, UBE2L3, MT2A, U2AF2, NLRX1, LRP5, TPM3,
LPCAT2, POLN, CEPT1, ADH7, PLAGL2, SMARCC1, ZP3, MPG, MEGF6, MC5R, HOPX, GGCT, IL31RA, ACTR2, EMG1, TFAP2A, WNT10A, CLCN6, SNAP91, MARCKS, GZMK, PEX12, TRPM5, SLC6A19, ADK,
POLR1H, SRCIN1, PLA2G2D, ACAA2, ARHGAP5, ST7, CASD1, FEV, GOLPH3, AMER1, POMP, CHMP4C, AP1M1, REXO2, MAB21L2, CERK, TRIM25, STIL, FA2H, P2RX1, LIM2, INA, SELENBP1, LCMT2, VHL,
ILF3, DSE, HADHB, VEZF1, PSMD4, AIRE, GALT, UAP1, MINK1, SLC6A3, CD63, CAD, NR1D1, MSH6, TRO, UBE2H, ACACB, KDELR1, VPS4A, GAGE12F, DGAT2, DICER1, GIPC1, ACAA1, ENGASE,
DVL1, GOT1L1, AHCY, EMP1, SMG1, CIMIP1, NR2F1, MC3R, PAX7, CTNNB1, NMT1, CSTB, CENPB, CTPS1, SPX, MAT2A, PARK7, PTMS, CLDN2, HYLS1, SRI, FBXL15, LAX1, A2M, SIAE,
HDX, FGFR1, TXNDC12, PTBP1, UNC45A, ATN1, GLYR1, PTGDR, UBE2S, KAT5, GAGE12I, TFG, MKKS, NEUROG2, CABP1, NPC1, TGM1, PNMA6A, LRG1, SMAD1, ARPC3, EHD3, TCF19, CTSH, PGC,
TCF4, TAF10, SHMT1, SUCLG2, DERA, ASB14, NME1, LRRC38, SLCO1C1, SLC22A9, SERF1A, SERF1B, MYLIP, BSX, PRAMEF20, CA5A, GAS6, NLE1, ATAD3C, GANAB, BBS2, SLC6A2, SSH1, MAPK1, DTX1,
UNK, DAB2, CHID1, PCMT1, SDHD, HSP90B1, RAB37, C1S, ZFYVE1, SERPINA4, FEM1B, VARS1, TUFM, KCNQ1, HBG2, PEF1, PLA2G2A, CTSG, SCG5, C2, SERPINA2, DDX19B, ISL1, SLC6A1, DNASE1,
DNAH14, DNAH12, RAC2, PLEKHB1, CA5B, FBP2, ENO3, KNTC1, EIF4EBP1, TECR, WNT3A, AURKB, CST2, ZMYND10, RAD51, LDHAL6A, SLC7A5P2, DNAH5, ALS2, CACNB4, CTRB2, HSD17B7, KYAT3, GIP, LHX6,
PALS1, CTRB1, SLC43A2, TAS2R16, NDUFA9, CNTN4, PLEK, FABP2, KRT24, ARHGAP44, BPGM, HCAR1, HBG1, HADH, PHF20, DNAH9, HLA-DQB1, SCN3A, DAO, CHM, CA14, PPP6C, NKX2-3, ACACA, HCST,
PPP5C, PPP3CC, SYT2, ANXA8, PPP2CB, SDHAF2, HADHA, DYNC1H1, ECSIT, SFTPA1, PPEF1, EFS, ANKH, LEO1, MRPL58, PPP1CB, LARS1, TOM1, ORM2, PPP3CB, PCNT, ANGPTL7, CA6, RNASE2CP, MATN2,
CA7, NEIL1, CA12, PGM2, PPP1CC, SCN8A, RAB1A, PKD1L3, BCO2, CCNT1, PAF1, PPP3CA, EVA1A, PHEX, LRCH4, OR2AG1, HBB, DNAJC10, SULT1C2, TCL1B, LDHB, FCF1, HLA-DQB3, MAGEE1, RHAG,
CELA3A, CHODL, DNAJC16, PPP4C, VOPP1, HNRNPU, ASNS, HES5, ST3GAL4, ALG3, FCGR1BP, PPP1CA, SOX6, SAMHD1, SUB1, HIBCH, RORB, SHE, VPS11, CD300LG, CA13, PSMB6, PEG10, PPP2CA, SWAP70,
IGHV4-34, NOTCH2NLA, HNRNPDL, SLC35B4, MX2, C1QTNF5, AKR7A2, FUCA1, LMAN1, NME1-NME2, PPP1R1B, HCCAT5, CRYGD, CACNA2D1, RPL22, GPAM, PSMD11, LAYN, RBX1, IGF2-AS, ENPP1, HNRNPC, NR2F2, TPR, SLC25A29,
GAD1, ENDOU, SLC26A6, GRIN2D, ACVR1B, RBMS1, RPIA, TSPAN7, GAD2, BORA, ACER3, SCGB2A2, MAF1, PLOD1, GPC2, BAG1, STK11, TUBA1A, NMB, BCL6, FAM20A, USH1C, ZC3H12D, CPB2, NONO,
FXYD1, LIPF, LITAF, RASA1, FBN2, PROP1, CES2, NYNRIN, ASMT, TOB1, NRP2, NPHS2, GAA, CFB, RBPJL, IVD, PANK2, MFNG, TLE1, SLC17A5, NCBP1, NME2, AKR1B10, RBP1, ENTPD5,
THRSP, EPHB4, ZNHIT2, AATF, GDA, PPP1R11, SPAG1, TECTA, HMMR, PON3, BDKRB2, APOBEC3A, PTTG1, ENAM, GPX3, ZBTB17, SQSTM1, EFNB2, MEOX2, CSRP2, RPS19, S1PR5, CNR1, ARHGEF16, HTR3A,
PTOV1, MUL1, CA3, ARHGEF1, PTPRS, CMC1, EPCAM, F10, NEU2, GPR17, KLKB1, TFDP3, ARSI, TIRAP, AAAS, AQP5, SDR16C5, SH2D4A, CACNG7, ABO, TGM6, TARDBP, DYNLRB1, C1QBP, MPV17,
FOXF1, ZNF44, PDGFRA, FLCN, PARP15, PLAUR, PALLD, NEIL2, SELENOI, ARMC3, SYNE1, GRK6, ESD, EDNRB, SNORA29, PMM1, PSMB10, OR10K2, KAT2B, NIN

Gene list: plant reproductive system
Any of the systems, sexual or asexual, by which plants reproduce. (BRENDA Tissue and Enzyme Source Ontology, BTO_0002017)
